RAGE receptor binding
Canis lupus familiaris, Gene Ontology annotations

Binding to a RAGE receptor, the receptor for advanced glycation end-products.

Identifier: GO:0050786
Synonyms: advanced glycation end-product receptor binding
Parent terms: is a signaling receptor binding
Aspect: molecular function
Evidence codes: IBA biological aspect of ancestor; IEA electronic annotation

Genes annotated directly (5):
- HMGB2 (high mobility group box 2): enables, IEA
- S100A12 (S100 calcium binding protein A12): enables, IEA
- S100A13 (S100 calcium binding protein A13): enables, IBA; IEA
- S100A3 (S100 calcium binding protein A3): enables, IBA; IEA
- S100A4 (S100 calcium binding protein A4): enables, IBA; IEA
